# L-365,209

Organism: Homo sapiens
Source: Probes & Drugs

Targets (4):
- AVPR1A (arginine vasopressin receptor 1A): biochemical pActivity 6.16
- AVPR1B (arginine vasopressin receptor 1B): biochemical pActivity 6.14
- AVPR2 (arginine vasopressin receptor 2): biochemical pActivity 6.09
- OXTR (oxytocin receptor): antagonist; biochemical pActivity 8.5
